GO term: protein deneddylation
Species: Gallus gallus
Database: Gene Ontology annotations
Description: The removal of a ubiquitin-like protein of the NEDD8 type from a protein.
Identifier: GO:0000338
Parent terms: is a protein modification by small protein removal
Aspect: biological process
Evidence codes: IBA biological aspect of ancestor; IEA electronic annotation

Genes annotated directly (4):
- COPS2 (COP9 signalosome subunit 2): involved in, IBA; IEA
- SENP8 (SUMO/sentrin peptidase family member, NEDD8 specific): involved in, IBA
- GPS1 (G protein pathway suppressor 1): involved in, IBA; IEA
- COPS7B (COP9 signalosome subunit 7B): involved in, IBA; IEA

Genes annotated directly: involved in, IEA (5):
- COPS4 (COP9 signalosome subunit 4)
- TOR1A (torsin family 1 member A)
- COPS3 (COP9 signalosome subunit 3)
- COPS5 (COP9 signalosome subunit 5)
- COPS8 (COP9 signalosome subunit 8)
